actomyosin structure organization
Drosophila melanogaster, Gene Ontology annotations

A process that is carried out at the cellular level which results in the assembly, arrangement of constituent parts, or disassembly of cytoskeletal structures containing both actin and myosin or paramyosin. The myosin may be organized into filaments.

Identifier: GO:0031032
Synonyms: actomyosin organization; actomyosin structure organisation
Parent terms: is a actin cytoskeleton organization
Child terms with annotated genes: female germline ring canal stabilization (5); myofibril assembly (48); stress fiber assembly (1); actomyosin contractile ring organization (28); sarcomere organization (37); assembly of apicomedial cortex actomyosin (3)
Aspect: biological process
Evidence codes: IBA biological aspect of ancestor; IEA electronic annotation; IMP mutant phenotype

Genes annotated directly (3):
- CG5023 (uncharacterized protein): involved in, IEA
- Shrm (Shroom): involved in, IMP PMID:20549743
- twi (twist): involved in, IMP PMID:20194639

Genes annotated directly: involved in, IBA (5):
- Prm (Paramyosin)
- Rok (Rho kinase)
- CG4036 (uncharacterized protein)
- sti (sticky)
- gek (genghis khan)

Further genes annotated to more specific terms (79):
Act88F, Actn, ball, bond, bru1, brun, Bsg, bt, C3G, CanB2, CG30183, CG3894, cher, chic, Cog7, crb, DAAM, Det, Dg, dia, Exo84, fliI, fln, flr, fwd,
fws, ghi, how, hts, if, kon, l(2)efl, Lasp, mask, Mhc, Mical, Mlc2, Mlp84B, MnM, Msp300, mys, nesd, Obsc, pav, pbl, pnut, polo, Rab11, rhea, Rho1,
robo3, rols, rt, sau, SCAR, Scgdelta, scra, Sec8, Septin1, Septin2, Septin4, Septin5, shi, sls, spdi, Src64B, Tm1, tmod, tn, tsr, tw, up, vib, wupA, Zasp52,
Zasp66, Zasp67, zip, zormin
